Phenotype: Livedo
Organism: Homo sapiens
Source: Human Phenotype Ontology gene annotations
A reddish-blue mottled condition of skin caused by inflammation of the cutaneous blood vessels.
Identifier: HP:0033832
Parent terms: is a Vascular skin abnormality
Child terms with annotated genes: Livedo racemosa (2); Livedo reticularis (20)

Genes with this phenotype in their diseases (3):
- ADA2 (adenosine deaminase 2): Sneddon syndrome (OMIM:182410, 1/1)
- ATR (ATR checkpoint kinase): familial cutaneous telangiectasia and oropharyngeal predisposition cancer syndrome (OMIM:614564, 1/12)
- POLE (DNA polymerase epsilon, catalytic subunit): intrauterine growth retardation, metaphyseal dysplasia, adrenal hypoplasia congenita, genital anomalies, and immunodeficiency (OMIM:618336, 1/15); facial dysmorphism-immunodeficiency-livedo-short stature syndrome (OMIM:615139, 10/14)

Genes in whose patients this phenotype was looked for and not seen (1):
- NOS3 (nitric oxide synthase 3): Moyamoya Disease 8 (OMIM:621469, 0/2)

Further genes annotated to more specific terms (19):
NR3C1, BTNL2, GUCY1A1, STING1, KDM6B, USP8, MYH11, PDSS1, HLA-DRB1, NOTCH3, USP48, ACTA2, APOLD1, RECQL, CBS, ATRX, TP53, CDH23, BRAF
